GO term: primitive hemopoiesis
Species: Danio rerio
Database: Gene Ontology annotations
Description: A first transient wave of blood cell production that, in vertebrates, gives rise to erythrocytes (red blood cells) and myeloid cells.
Identifier: GO:0060215
Synonyms: primitive haematopoiesis; primitive haemopoiesis
Parent terms: is a embryonic hemopoiesis
Child terms with annotated genes: hemangioblast cell differentiation (6); primitive erythrocyte differentiation (15)
Aspect: biological process
Evidence codes: IDA direct assay; IGI genetic interaction; IMP mutant phenotype

Genes annotated directly (21):
- bmi1a (BMI1 proto-oncogene, polycomb ring finger a): acts upstream of or within, IMP PMID:21828130
- clocka (clock circadian regulator a): acts upstream of or within, IGI with smad3a PMID:28687631; IGI with ndr1 PMID:28687631
- csrnp1a (cysteine and serine rich nuclear protein 1a): acts upstream of or within, IMP PMID:23326522
- dhx8 (DEAH-box helicase 8): acts upstream of or within, IMP PMID:22411201
- gata2a (GATA binding protein 2a): acts upstream of or within, IGI with ZFIN:ZDB-GENO-070810-1, ZFIN:ZDB-MRPHLNO-050208-12 PMID:19843882
- hdac9b (histone deacetylase 9b): acts upstream of or within, IMP PMID:24240475
- hoxd4a (homeobox D4a): acts upstream of or within, IMP PMID:23554940
- kat8 (lysine acetyltransferase 8): acts upstream of or within, IMP PMID:24240475
- meis1b (Meis homeobox 1 b): acts upstream of or within, IGI with ZFIN:ZDB-MIRNAG-090929-155 PMID:24448023
- mta3 (metastasis associated 1 family, member 3): acts upstream of or within, IDA PMID:19864643; IMP PMID:19864643
- nampt1 (nicotinamide phosphoribosyltransferase 1): acts upstream of or within, IMP PMID:38685093
- ncoa2 (nuclear receptor coactivator 2): acts upstream of or within, IMP PMID:18295965 | involved in, IMP PMID:18295965
- nop10 (NOP10 ribonucleoprotein homolog (yeast)): acts upstream of or within, IMP PMID:21921046
- npas4l (neuronal PAS domain protein 4 like): acts upstream of or within, IMP PMID:22132109 | involved in, IMP PMID:27411634
- ptpn9a (protein tyrosine phosphatase non-receptor type 9a): acts upstream of or within, IMP PMID:24727614
- scube1 (signal peptide, CUB domain, EGF-like 1): acts upstream of or within, IMP PMID:23271740
- smarca1 (SNF2 related chromatin remodeling ATPase 1): acts upstream of or within, IMP PMID:24240475
- smyd5 (SMYD family member 5): acts upstream of or within, IMP PMID:27377701
- tal1 (T-cell acute lymphocytic leukemia 1): acts upstream of or within, IDA PMID:19864643; IDA PMID:20410509 | involved in, IMP PMID:15617691; IMP PMID:15644413; IMP PMID:17472439
- tmem88a (transmembrane protein 88 a): acts upstream of or within, IMP PMID:23072875
- trim33 (tripartite motif containing 33): acts upstream of or within, IMP PMID:9007250

Shown not to apply (1):
- mta2 (metastasis associated 1 family, member 2): acts upstream of or within, IMP PMID:19864643

Further genes annotated to more specific terms (17):
- prdm15 (PR domain containing 15)
- tet2 (tet methylcytosine dioxygenase 2)
- cdan1 (codanin 1)
- numbl (NUMB like endocytic adaptor protein)
- prdm12b (PR domain containing 12b)
- aggf1 (angiogenic factor with G-patch and FHA domains 1)
- phf8 (PHD finger protein 8)
- kdm6bb (lysine demethylase 6B b)
- etv5a (ETS variant transcription factor 5a)
- ash2l (ash2 like, histone lysine methyltransferase complex subunit)
- dok2 (docking protein 2)
- klf1 (KLF transcription factor 1)
- lclat1 (lysocardiolipin acyltransferase 1)
- cicb (capicua transcriptional repressor b)
- chd7 (chromodomain helicase DNA binding protein 7)
- actr2b (actin related protein 2b)
- erg (ETS transcription factor ERG)
